G23294PN
Homo sapiens, Enrichr library GlyGen Glycosylated Proteins 2022

Set type: proteins carrying a glycan
Resource: https://www.glygen.org/

Genes (157):
ADAM15, ADAM17, ADAM9, ALCAM, APOB, APOD, ARSD, ASAH1, ATP1B1, ATP6V0A2, ATRN, AZGP1, B4GALT3, BCAM, BSG, BUB1B, C2, C3, C4A, C4B, CANT1, CD109, CD14, CD276, CD4,
CD47, CD63, CDCP1, CDH5, CGA, CILP, CLCA2, CLN5, COL12A1, COL1A2, COL5A2, COL6A1, COL6A2, CPVL, CTSA, CTSC, CTSD, DCN, DNAH11, DPP4, DSC2, ELAPOR1, ENTPD2, ENTPD5, EPB41L3,
EPCAM, ERBB3, ERLIN1, ERLIN2, ERO1B, F11R, F3, FKBP9, FOLR1, GAA, GGH, GLA, GLB1, GLG1, GNPTAB, GP2, GPNMB, HGSNAT, HPX, HRG, HSPG2, HYOU1, IGSF8, INSR, ITGA2,
ITGAM, ITGAV, ITGB2, ITIH4, JAK1, KLK3, LAMA1, LAMA2, LAMA4, LAMC1, LAMP1, LAMP2, LGALS3BP, LMBRD1, LRP1, LTF, LUM, M6PR, MAN2B1, MAP10, MFGE8, MOGS, MPZ, MPZL1, MPZL2,
MXRA5, NAGLU, NCAN, OLFML1, OS9, OSTM1, P2RX4, PAEP, PEAK1, PIGR, PLAT, PLOD1, PLPP2, PLXDC2, PLXNB2, PON1, POSTN, PPT1, PTGDS, PTGFRN, PTGS2, PTK7, PTPRC, PZP, QSOX1,
RHO, SCARB2, SEMA3F, SERPINA4, SERPINC1, SFRP4, SIRPA, SIRPB1, SLC3A2, SLC44A2, SORT1, SPARC, ST3GAL1, STT3A, STT3B, SUSD2, SYPL1, TACSTD2, THBS1, TM9SF1, TM9SF3, TMEM87A, TMEM87B, TNC, TPSAB1,
TPSB2, TSPAN1, TSPAN3, VPS13A, VTCN1, VTN, ZHX1
